Gene list: NANOG-19796622
Species: Mus musculus
Database: Enrichr library ESCAPE
Study: PMID:19796622
Set type: gene sets from embryonic stem cell studies: binding targets, perturbation responses, interactions and screen hits
Resource: http://www.maayanlab.net/ESCAPE/

Up-regulated or higher (646):
Csf3r, C79119, Zc3h12a, Tshb, Cdkn2a, Mpst, Oas1d, Or5g25, Tcf23, Morc4, Hs3st6, 1700016J18Rik, Hc, Nexn, Klk1b26, Kcns3, Lancl3, Ago4, Dnah2os, Klk10, Drc1, Zbtb32, Esx1, 1700041G16Rik, Sfrp5,
Kpna7, Bach2, Camk2a, Kcnip2, 4930422C21Rik, Coxfa4l2, Sapcd1, Lif, Cdh17, Chct1, Fgd6, Spink11, Sorl1, Naaladl1, Nfe2l3, Smpd3, Chst13, Pzp2, Kit, Slc5a4b, 2410124H12Rik, Magea9, Hesx1, Cfap144, Fjx1,
2210409E12Rik, Hspb7, Prdm13, Nlrx1, Kcnq4, Sh3d19, Ston1, Slc36a2, Cd79b, Ifitm6, Vwa2, Tgm6, Erc2, 1700108N06Rik, Nmnat3, Myo5b, Stpg1, Prok2, Rufy3, Ttc28, Bsn, Prss32, Zfp459, Slitrk5, Trib1,
Ikbke, Apol8, Crygn, 1810012K08Rik, Asgr2, Mcmdc2, Crygb, Tnfaip8l3, Serpinb1a, Sack1f, Klb, Ltb4r1, 4930588G17Rik, 9330159F19Rik, Otop2, Fam229a, Gmnn, Panx1, Prss46, BC051142, LOC676330, Kcnq2, Pcolce, Cryaa, Cyp27b1,
Gata4, Susd1, Arhgap30, Slc27a5, Lama4, Arhgef15, Cdhr5, Or12k8, 2310030G06Rik, Abcc3, Fsd1l, Gip, Stk32c, Kirrel1, Wfdc10, Armc2, Slc22a20, Smad6, Sorcs2, Kcnj4, Hsd17b11, Fibin, S100a14, Slc44a3, Prpf19,
Syndig1, Ido1, Piwil1, Fbn2, Tns4, Lsm14b, Ren2, Prune2, Nrg1, D430041D05Rik, Slc5a1, Krt16, Isx, Nuak1, Fgl2, Cldn3, Rras, Cacna2d3, Flrt1, Krt17, Gja4, Myl7, Tcf21, Plekhg3, Mfrp,
2210009P08Rik, Fbxo44, Cited4, Inhbb, Atp12a, Kcnc2, Lman1l, Sgca, Spns3, Cimip3, St8sia6, Fam24b, Gsg1, Slc6a13, Slc30a10, Aldh1a3, Pdzk1, Chrna1, Asb16, Gm266, BC017612, Slc16a5, Sh3tc2, Tspan32, Cfap206,
Tmem108, Cpvl, Prss47, Scgb1c1, 2310015A10Rik, Prom2, Gata6, Capg, Rfx6, Sgms2, Mras, Pkd1l3, Lmo2, Pou3f2, Slc41a2, AI854517, H3c13, Gpr142, Palmd, 2010016I18Rik, Ubash3b, Ttc9b, Khdc1a, Kcnab3, Tm9sf5,
Apob, Gm4990, A830052D11Rik, 2510009E07Rik, Mob3c, Tcp11x2, Tead4, Lrp5, Hmcn1, Defb42, Nnmt, Spink2, Rap1gap2, Srpra, Krt23, 1110032F04Rik, Hmx2, 1700045I19RIK, Erv3, Tagln2, Vps37d, Ccdc154, 9530039L23Rik, Nectin4, Abcb11,
Uox, Entpd3, Fbxw10, Hmx3, Ptprt, Cd79a, Macrod2, Erbb3, Lonrf2, Vgll1, Ano1, Zfp520-ps, Adgrf5, Smarcd3, Samt4, Gsx2, Defb30, Plaur, Or2y13, Prmt8, Alox15, Gm13032, Oas1a, Adcyap1r1, Crym,
Slc8a1, 4831426I19RIK, Plekhg6, Mall, 2210016H18Rik, 9130230L23Rik, Dtx1, Hpcal4, 9030625G05Rik, Clic5, Lag3, Pmfbp1, Afap1l2, Chrnb2, A730036I17Rik, Ppp2r2c, Sowahb, Lrrc8e, Taf15, RP23-336F11.32, Krt79, Zc3hav1, Themis, Fbxo17, Tcp10c,
Myl4, LOC433944, Hkdc1, Fam181b, Amn, Ren1, Ceacam13, Atg4c, Ccna1, 5830433I10Rik, 4930502E09Rik, Pigt, Gm7244, Il34, Baalc, Sox17, Igfbp7, Scn2b, Wnt3a, Hid1, Vwa1, Irgm2, Haus6, GM9338, Adra2b,
D630039A03Rik, 2200002D01Rik, C330004M20Rik, Vsir, Bbs2, Tsx, Jhy, Flrt2, Slc51a, Tunar, Rasd2, Mesp1, Pla2g12b, Or52a5, 2310069B03Rik, Hr, Pogk, Spmip11, Cacng4, Gm11992, Itgbl1, Zmynd10, Adam11, Dlx1as, Tatdn2,
Sox3, Vstm5, Rassf10, Galnt16, 1700018M17Rik, Tmem63c, H2-T22, Dkk1, AW011956, Zfp59, Dleu7, Gm16853, Stk10, Mtcl3, Fgfr4, Rgn, Mybl2, Lgr5, Ecel1, Pou2f3, Fam89a, Lilrb4a, D830016K09Rik, Peli2, Rcn1,
A2m, Baat, Col13a1, Pirt, Gm9949, Letm2, Gpr17, Slc34a2, Nlrc3, Rspo2, Atp2b2, BC068157, Upk3bl, Kcne2, Ces5a, Cox8c, Il6ra, B3gnt4, Chst8, Tspan1, Il31, Inafm2, Vmn2r-ps105, Cplx4, Nos3,
Rtl5, Xpnpep2, C030018P15Rik, B3galnt1, 2210416O15Rik, Mfsd6, Mansc4, Bdkrb2, Kif26b, B430319G15Rik, Serpinb6d, Emp1, 4831410D14, Cdh3, Ggt1, Or52n3, 2310065F04Rik, Evx1os, Ly6g5c, Cbln1, Fbxw13, Lnx1, Matn3, Wfdc2, Prph2, Prph,
Hpca, Dusp14, Shisa2, Mst1r, Atxn7l3, 4930484I04Rik, Cryge, Tmem178b, Slc25a24, Phkg1, Dusp18, Fam53b, Arhgap6, Ttll3, Eno3, Ahnak, Tceal5, Nppc, Nccrp1, Pbld1, Igfbpl1, Gpr20, Rsph6a, Alox12e, Loxl4,
Slc32a1, Oas2, Lurap1, Wnt16, Majin, 1700003G18Rik, 4930458A03Rik, Socs7, She, Drc5, BC018465, Adora1, Dchs1, Ctla2a, Cfap91, Mroh4, Pianp, Crabp2, LOC434335, Scgn, Ceacam20, Adcy5, Calm4, Cped1, Shank1,
Nherf4, Ripply3, Tmem171, Dnah9, Camk1d, Dram1, Sorbs2, Astn1, Gjb5, Rnf222, Serpinb1b, Psap, Misp, Serpinb6c, Pla2g4e, 2410004I01Rik, Foxn4, Gjb4, Trim16, Vstm2l, Zfp583, Rcsd1, Fam3d, Mdga1, Ankrd33b,
Arl6ip5, 4930515I15, Adam29, Gpm6a, Rflna, Adcy4, Slc15a1, LOC105246914, Ttyh2, Jakmip1, Fxyd4, Kcnj12, Ict1os, Ntm, Serpinb10, Chtf8, Krt6a, Scn9a, Grin1, Adm2, Col5a3, Rgs5, Cysrt1, Glipr1, Adamts7,
Trim7, Klhl29, Gcm2, Khdc3, Raly, B4galnt1, Islr2, Epb41l4a, Slc44a1, Gap43, 2810049E08Rik, Nup62cl, Btnl1, Slc5a4a, AU021092, Eomes, Fam81a, Mmp15, Padi6, Cyp4f14, Speg, Aoc3, Zim1, Defa5, Tnik,
Fgfbp3, Slc36a3, Apobec2, Irf5, Tnfsf15, Sik2, Pcp4, Cxcl5, Popdc3, Kdelr3, Slc22a15, Myof, Wnt5b, Frey1, Pinlyp, Ltb4r2, Slc38a7, Or52r1c, Sox7, Nek5, Pof1b, Tesc, Parvb, Pde9a, Insyn1,
Vgll2, Rab27a, Tfec, Adrb1, Ggt5, Cacng8, Pglyrp1, 2310047D07Rik, Ehf, H2bc3, Pou5f1, Plxnc1, Adipoq, Tmem255b, LOC631195, Abhd14b, Cage1, Fasl, Zp3, Pla2g2e, Tmem179, 2610035D17Rik, Mir503hg, Lsamp, Celf3,
A830073O21Rik, Akap3, Acp5, Tex24, Mboat4, Clec2l, E230001N04Rik, Podn, Usp46, LOC100040223, Cplx3, Tgm1, Gjb3, Muc4, Adamts3, Rnf180, Rnd1, Gast, Chmp4c, C79122, Fbln7, Pyy, Gpr83, Sned1, Gchfr,
Ushbp1, Vegfa, Gcnt3, Cryba4, Fabp4, Acsl6, Ccdc73, Prl8a9, Pbp2, Cfap157, Evx1, Npr3, Gpr37l1, Ca8, Tcim, Lrrn3, Dscam, Brsk1, Rasd1, Pygl, BC021614, Slc25a42, Dapl1, 4930568B11Rik, Ube4bos1,
Tnfrsf11b, Hspb2, Slc35g2, Pcdh20, Fgf3, Dixdc1, Ly6k, Cst13, Bin1, Or10h28, Ephx3, Gzmd, Cabp1, Ces2e, Snai3, Ca10, Prss35, Mtm1, Lpar2, Notch4

Down-regulated or lower (508):
1110036E04Rik, 1600010M07Rik, 1700001F09Rik, 1700001O22Rik, 1700031M16Rik, 1700048B10Rik, 1700057H21Rik, 1700126G02Rik, 1810007D17Rik, 1810010H24Rik, 2610028H24Rik, 2610307P16Rik, 2610528J11Rik, 2700033N17Rik, 2900026A02Rik, 3830403N18Rik, 4731417B20Rik, 4921521D15Rik, 4930402C01Rik, 4930412F09Rik, 4930414N08Rik, 4930432B10Rik, 4930448N21Rik, 4930453H23Rik, 4930519G04Rik,
4930521O11Rik, 4930524O05Rik, 4930532I03Rik, 4930533B01Rik, 4930542C21Rik, 4930546C10Rik, 4930556I23Rik, 4930579K21, 4930579M01Rik, 4930581F22Rik, 4930597A21Rik, 4932429P19Rik, 4932431L22Rik, 4933406F09Rik, 4933408N05Rik, 4933433G19Rik, 5430421B17, 5730424H11Rik, 5730437C11Rik, 6720468P15Rik, 8430426J06Rik, 9130401L11Rik, 9230117E06Rik, 9530059O14Rik, A030003K21Rik,
A230055J12RIK, A330023F24Rik, A430042E23Rik, A430048G15Rik, A430090L17Rik, A530040E14Rik, A630075K04Rik, A630078F23Rik, A730006G06Rik, A830036E02Rik, Aass, Abcb5, ABPA, Actg-ps1, Adad1, Adam6b, Add2, Adh1, Agt, Agtr1a, Akr1c19, Akr1c6, Alas2, Ang4, Ankrd6,
Antxr1, Apol6, Apol7b, Apol7e, Aqp9, Arhgef26, Armh1, Atoh1, Atp1a4, B020011L13Rik, B230303O12Rik, B930082K07Rik, BC005512, BC019510, BC024386, BC049702, BC051070, BC106175, Bcl11a, Bcl2a1c, Bhmt, Bmi1, Btg1b, C130063K03Rik, C1ql4,
C3ar1, C630004L07Rik, C77614, C79589, C81452, C86695, Ca2, Ca3, Cachd1, Cacna2d1, Calcr, Cask, Ccdc110, Ccdc138, Ccn2, Ccno, Ccser1, Cd200l1, Cd96, Cdc26, Cfap276, Cftr, Chmp4b, Chst1, Cldn1,
Cldn15, Cldn34b4, Cldn34c1, Cmklr1, Coch, Colq, Cpa1, Crct1, Crisp1, Csf2rb, Csprs, Cthrc1, Ctxn3, Cxcl12, Cyp2b10, Cyp2b19, Cyp2b23, Cyp2d26, Cyp2j9, Cyp3a11, Cyp3a13, Cyp3a41b, Cyp4a12b, Cyp4a30b, Cyyr1,
D13Ertd42e, D430020J02Rik, D630044L22Rik, D730003K21Rik, D830016O14Rik, D930032P07Rik, Dach2, Defb26, Dmrtc1b, Dnm3os, Dpp4, Dsc2, Dux, DUXBL, E330016L19Rik, E330037M01Rik, Ebf4, Edn2, Efnb2, EG619965, EG665756, EG666692, Eif4a-ps4, Entrep2, Esp6,
Evx2, F420015M19Rik, Fam131b, Fam219aos, Fam236e, Fbxl7, Fcrlb, Fezf1, Fgf18, Fgf5, Flg, Fgfr2, Fnd3c2, Foxa1, Foxc1, Fras1, Frem2, Frmd3, Frmd4b, Ftx, Fyttd1, Fzd7, Gabra1, Gabra2, Gabra5,
Gabrb3, Gata3, Gbp2, Gbp2b, Gbp8, Gfra1, Gjb1, Glod5, Gm10488, Gm13271, GM1354, GM1358, Gm14206, GM1576, GM1726, Gm32819, Gm38414, Gm38416, GM398, Gm4166, Gm4793, Gm5086, Gm5142, Gm5258, GM5328,
Gm5821, Gm6419, Gm6611, GM6795, Gm725, GM787, Gm7929, Gm7932, Gm8229, Gm8613, Gm94, Gng4, Gpr161, Gpr6, Grin3a, Grm6, Gucy1b1, Gvin1, Higd1b, Hoxa6, Hoxaas2, Hoxb1, Hoxb2, Hoxb6, Hoxc4,
Hoxc6, Hs6st2, Hspg2, Id2, Ighmbp2, Igk-V8, Igkv1-135, Igkv3-12, Igkv4-63, Igkv4-69, Igkv4-90, Igsf10, Igsf9b, Ihh, Il10, Il36b, Inpp4b, Irgm1, Itga1, Itgb2, Jph1, Kcne1, Kcnh1, Kcnh8, Kcnk15,
Kcnk4, Kcnq3, Kif21a, Kis2, Kitl, Krtap3-2, Krtap4-13, Lce1g, Ldlrad2, Ldlrad4, Lfng, Lpar4, Lrit3, Lrrn1, Ly6g6f, Lypd6b, Maml2, Map7d3, Mcpt-ps1, Meis1, Meis2, Mfhas1, Mgll, Mical2, Mir670hg,
Mkrn2os, Mlph, Mmd2, Mobp, Mrgpre, Ms4a14, Ms4a20, Msx1, Mup4, Mup8, Mx2, Mycn, Myh11, Myo3a, N4bp2l1, Naalad2, Nat8, Nat8f2, Neurog1, Nlrp14, Npvf, Nr4a3, Nrcam, Hrg, Nrg3os,
Nrp2, Ntn1, Ntrk2, Nxpe2, Obox1, Olfr242, Onecut1, Or10p22, Or13a20, Or14a260, Or1e1, Or1e17, Or1e22, Or1e36-ps1, Or2ag17, Or2ak5, Or4k15b, Or4k77, Or52b4, Or52n4, Or6a2, Or6c217, Or7e178, Or8b35, Or8b40,
Or8b57, Or8h8, Or9s14, Orly, Otx2, Ovol3, Oxsr1, P2rx2, Pappa2, Pcdh15, Pcdh17, Pcdhb21, Pcdhga12, Pcdhgb6, Pcdhgb7, Pdzph1, Pdzrn4, Pitx3, Pkia, Platr28, Plppr4, Plppr5, Pnpla5, Pou4f2, Ppm1e,
Pramel17, Pramel48, Prg4, Prkch, Prm2, Prox1, Proz, Prss12, Prss33, Ptn, Ptprtos, Ptprz1, Pygb, Rab9b, Raet1a, Raet1b, Rarres1, Rassf9, Redrum, Rgs20, Ripor2, Ripply1, Rnase13, Rnf133, Rnf183,
Rpl10a-ps2, Rtl1, Rtp3, Runx1t1, Runx3, S100b, Sall2, Sall3, Satb2, Saxo1, Scg3, Scgb3a1, Sec16b, Sel1l3, Sema3e, Sema6a, Serinc5, Serpina3f, Serpina3n, Serpina5, Sftpd, Sis, Slc18a1, Slc22a28, Slc22a30,
Slc22a4, Slc25a21, Slc27a2, Slc6a3, Slc9a2, Slc9a9, Slit2, Smim24, Smr3a, Snap91, Snord116, Sp8, Spaca7, Spata22, Speer4c1, Speer4cos, Speer4d, Speer5-ps1, Spink1, Spry3, Spta1, Spz1, Stmn3, Stx3, Sult2a2,
Sytl4, Tal2, Tbx4, Tdpoz4, Tek, Tff3, Tgtp1, Thnsl2, Tic1, Tmc2, Tmem273, Tmprss5, Tpo, TPT1P, Trav13-5, Trav7d-6, Treml4, Trh, Trib2, Trim43a, Trim43b, Trim61, Trim72, Trpm3, Tssk1,
Ttc12, Ube2dnl1, Ubtfl1, Ush1c, Usp17la, Usp28, Usp9y, Vmn1r-ps103, Vmn1r185, Vmn1r193, Vmn1r201, Vmn1r227, Vmn1r237, Vmn1r32, Vmn2r57, Vmn2r63, Vrtn, Vstm2b, Vwa7, Wif1, Wnt5a, Wnt8a, Wnt9b, Wt1, Zdhhc14,
Zfp352, Zfp503, Zfp608, Zfp738, Zfp973, Zic2, Zmiz1os1, Zswim5
